Organism: Homo sapiens
Source: Harmonizome dataset GeneSigDB Published Gene Signatures
Set type: PubMedID
Association: gene-PubMedID associations by PubMedID of publication reporting gene signature
Measurement: association by data aggregation

Genes (53):
- MYB (MYB proto-oncogene, transcription factor)
- CENPU (centromere protein U)
- NEK2 (NIMA related kinase 2)
- DHFR (dihydrofolate reductase)
- TOP2A (DNA topoisomerase II alpha)
- TRIP13 (thyroid hormone receptor interactor 13)
- MREG (melanoregulin)
- CCNB1 (cyclin B1)
- MAD2L1 (mitotic arrest deficient 2 like 1)
- BUB1B (BUB1 mitotic checkpoint serine/threonine kinase B)
- KIF2C (kinesin family member 2C)
- MCM6 (minichromosome maintenance complex component 6)
- PBK (PDZ binding kinase)
- SHCBP1 (SHC binding and spindle associated 1)
- TPBG (trophoblast glycoprotein)
- RRM2 (ribonucleotide reductase regulatory subunit M2)
- H2AX (H2A.X variant histone)
- CCNB2 (cyclin B2)
- CYP2B6 (cytochrome P450 family 2 subfamily B member 6)
- RACGAP1 (Rac GTPase activating protein 1)
- GINS1 (GINS complex subunit 1)
- KIF14 (kinesin family member 14)
- TFF1 (trefoil factor 1)
- DLGAP5 (DLG associated protein 5)
- CDK1 (cyclin dependent kinase 1)
- NUSAP1 (nucleolar and spindle associated protein 1)
- MAPT (microtubule associated protein tau)
- PMAIP1 (phorbol-12-myristate-13-acetate-induced protein 1)
- SLC7A1 (solute carrier family 7 member 1)
- ECT2 (epithelial cell transforming 2)
- IGF1R (insulin like growth factor 1 receptor)
- KPNA2 (karyopherin subunit alpha 2)
- PCLAF (PCNA clamp associated factor)
- HMGB2 (high mobility group box 2)
- CELSR2 (cadherin EGF LAG seven-pass G-type receptor 2)
- MELK (maternal embryonic leucine zipper kinase)
- UBE2C (ubiquitin conjugating enzyme E2 C)
- ORC6 (origin recognition complex subunit 6)
- CKS2 (CDC28 protein kinase regulatory subunit 2)
- DTL (denticleless E3 ubiquitin protein ligase adapter)
- TIMELESS (timeless circadian regulator)
- CDKN3 (cyclin dependent kinase inhibitor 3)
- MCM2 (minichromosome maintenance complex component 2)
- ZWINT (ZW10 interacting kinetochore protein)
- CENPF (centromere protein F)
- KDM4B (lysine demethylase 4B)
- FEN1 (flap structure-specific endonuclease 1)
- NCAPG (non-SMC condensin I complex subunit G)
- CCNA2 (cyclin A2)
- FKBP4 (FKBP prolyl isomerase 4)
- TMPO (thymopoietin)
- GREB1 (growth regulating estrogen receptor binding 1)
- TYMS (thymidylate synthetase)

Set: 17885619-Table5a
Study: PMID:17885619
Link: http://genesigdb.org/genesigdb/signaturedetail.jsp?signatureId=17885619-Table5a
